Structure: TR.a
Species: Caenorhabditis elegans
Database: Alliance of Genome Resources curated wild-type expression
Description: cell, which is the anterior descendent of TR.
Identifier: WBbt:0006995
Parent terms: is a post-embryonic cell

Genes expressed here (7):
- ceh-20 (Homeobox protein ceh-20): (Nematoda Life Stage, in situ reporter) PMID:16824957
- dpy-22 (Mediator of RNA polymerase II transcription subunit 12): (Nematoda Life Stage, in situ reporter) PMID:15790964
- let-19 (Mediator of RNA polymerase II transcription subunit 13): (Nematoda Life Stage, in situ reporter) PMID:15790964
- lin-17 (Frizzled-4): (Nematoda Life Stage, in situ reporter) PMID:16631156
- mom-2 (Protein mom-2): (Nematoda Life Stage, in situ reporter) PMID:19154732
- psa-3 (Transcriptional coregulator psa-3): (Nematoda Life Stage, in situ reporter) PMID:16824957
- tcl-2 (T-cell defective protein 2): (Nematoda Life Stage, in situ reporter) PMID:12679102
